coenzyme A diphosphatase activity
Danio rerio, Gene Ontology annotations

Catalysis of the reaction: an acyl-coenzyme A or its derivatives + H2O = adenosine 3',5'-bisphosphate + an acyl-4'-phosphopantetheine + 2 H+. This reaction can also use coenzyme A as a substrate.

Identifier: GO:0010945
Parent terms: is a pyrophosphatase activity
Aspect: molecular function
Evidence codes: IBA biological aspect of ancestor; IEA electronic annotation; ISS sequence or structural similarity

Genes annotated directly (2):
- fitm2 (fat storage inducing transmembrane protein 2): enables, IEA; ISS; IBA
- nudt7 (nudix (nucleoside diphosphate linked moiety X)-type motif 7): enables, IEA; IBA

Genes annotated directly: enables, IEA (4):
fitm1l, nudt8, nudt19, fitm1
